SB-390770
Homo sapiens, Probes & Drugs

Targets (13):
- CDK6 (cyclin dependent kinase 6): inhibitor; biochemical pActivity 5.66
- GARS1 (glycyl-tRNA synthetase 1): inhibitor; biochemical pActivity 5.87
- GSK3A (glycogen synthase kinase 3 alpha): inhibitor; biochemical pActivity 6.08
- GSK3B (glycogen synthase kinase 3 beta): inhibitor; biochemical pActivity 6.07
- MAP2K1 (mitogen-activated protein kinase kinase 1): inhibitor; biochemical pActivity 5.63
- NNT (nicotinamide nucleotide transhydrogenase): inhibitor; biochemical pActivity 5.95
- NQO1 (NAD(P)H quinone dehydrogenase 1): inhibitor; biochemical pActivity 5.66
- PIK3CA (phosphatidylinositol-4,5-bisphosphate 3-kinase catalytic subunit alpha): inhibitor; biochemical pActivity 6.65
- PIK3CD (phosphatidylinositol-4,5-bisphosphate 3-kinase catalytic subunit delta): inhibitor; biochemical pActivity 6.89
- PRKCZ (protein kinase C zeta): inhibitor; biochemical pActivity 5.8
- PRKD2 (protein kinase D2): inhibitor; biochemical pActivity 5.76
- PSMC3 (proteasome 26S subunit, ATPase 3): inhibitor; biochemical pActivity 6.04
- SMC4 (structural maintenance of chromosomes 4): inhibitor; biochemical pActivity 6.01
